Transcription factor: ZNF268 (zinc finger protein 268)
Species: Homo sapiens
Database: ChEA3 tissue library, skin
Content: genes co-expressed with the factor in samples of this tissue

Co-expressed genes (300):
PCDHB1, TRIM72, PGBD4, GDPGP1, LLNLF-187D8.1, CACNA1A, RP5-994D16.11, ZNF333, PCNX2, SULT1A1, CNR2, PDE11A, LRRC37A, SCUBE1, PPM1N, C16orf54, GPLD1, HMGN1P14, EFR3B, RPGRIP1, KLLN, DPP6, PPIL6, MMACHC, HIF3A,
ZNF66, MIR9-1HG, SUZ12P1, ALG14, MTHFD2P1, SFI1, CDKL1, BCDIN3D, CD3G, MS4A10, RP11-93O17.2, GPR35, CACNA1E, GPR85, CNDP1, RNASEH2B, CELF4, ANKS4B, EMX2, RPS3AP46, PTGIR, TRIM41, SHOX, NIFKP4, RP4-569D19.5,
AFMID, ZNF70, SLC25A48, GBP1P1, RPS2P45, RP11-113I24.1, FGF8, RHD, AMER3, MYO3B, TBR1, GCM1, ZNF320, NOL4, CHST5, PDGFA, SPATA4, LRRC4C, FAM110D, PAK5, CTC1, LMO3, ZNF578, RSRC1, CSF2RA,
CNKSR2, FBXL17, PAK3, HTATSF1P1, USF1, CELF5, SYCP3, ELAVL3, KIAA1210, SLC60A2P1, SERAC1, PIGX, ZNF397, DCUN1D3, KCNMB1, UBTFL9, FOXB1, ARHGAP44, MYOG, ADRB1, LYPD4, CRB1, RP11-484L7.1, HNF1B, RP11-43P5.1,
HNRNPA1P54, HINT3, MIA2, ARID3A, HES7, CTD-2062F14.2, SYT12, SIX3, IDO2, PLCE1, ABC7-42418200C9.1, ZNF527, U2AF1L4, KCNJ3, STK31, MARVELD3, CFAP157, PCDH17, ZSWIM1, OPRK1, TFAP4, MS4A2, RP11-354K4.1, GRIA4, RP11-350G24.2,
PPIAL4G, RP11-44M6.3, SLC26A4, RP11-451G4.2, BTG4P1, ZNF688, RP4-562D20.2, LLNLF-191E4.2, SLC29A4, MTND5P22, IGLVIV-53, GS1-466O4.3, PPARA, RP11-475F14.1, RP11-1081L13.5, TSPY14P, RP11-192I24.1, MOGAT3, USP9YP18, RP11-586K12.7, RP11-111A24.1, RP11-317O24.3, CTD-3093M3.1, UBDP1, RP11-5C23.4,
IGKV3-34, IGHVIII-47-1, WI2-2221J1.1, RP11-677O4.5, TRAPPC2P8, TSPY23P, AC007967.2, KRTAP9-10P, IGHD2OR15-2A, IGHD2OR15-2B, IGHVIII-25-1, MTND3P20, CH17-223I5.10, RP11-139F9.1, FGF18, RP11-284H12.1, AC005176.3, AC097463.2, AC098784.1, RP11-598G2.1, AC137527.2, IGLVI-42, IGLV3-31, IGHVIII-67-3, RP4-608O15.4,
IGHVII-65-1, LA16C-2F2.5, RP11-5K16.3, IGHVIII-5-1, GNG5P1, RP11-726G23.8, GU182338.2, AC009892.2, AL133475.1, RP11-373F14.2, RP11-856M7.7, LL22NC03-102D1.16, RP1-207H1.2, XXBAC-B33L19.10, RP11-27G13.5, RP1-81D8.6, RPS28P1, RP4-655C5.7, SLC25A1P2, IGHV3-50, MRPS18BP1, RP11-269M20.2, RP11-373F14.1, RAB9AP5, RP11-56L13.6,
CTC-281M20.3, ELOCP12, ELOCP6, TSPY24P, AC137675.1, IGLVVII-41-1, CTD-3216D2.4, NUP210P2, DNAJC19P2, RP11-413N13.1, KRT18P53, USP9YP33, LA16C-60G3.5, IGHVIII-26-1, ELOCP10, ELOCP34, RP11-586K12.5, RP11-144A16.5, CRYGGP, REXO1L9P, GU182352.6, H2ACP1, RP11-148O7.2, RP11-536C10.17, RP11-536C10.22,
RP11-529J17.5, AC126407.1, USP9YP16, RP11-272G22.1, TRIM60P10Y, AC017019.1, RP11-468N14.8, USP9YP12, RP11-536C10.15, AC006445.1, RP11-483E23.5, CTD-2057D4.2, IGHVII-67-1, RP11-1437A8.2, RP11-76H14.5, IGHD3OR15-3A, IGHD3OR15-3B, AC010518.3, RP11-395E19.5, NMTRS-TGA3-1, AC005042.1, AC006499.9, AC008622.1, AC009121.1, AC011380.1,
AC012363.1, AC016734.1, AC018902.1, AC022210.1, AC026449.1, AC055866.1, AC063956.1, AC063956.2, AC069499.1, AC073130.2, AC104581.1, AC105009.1, AL138751.1, AL158839.1, AL162426.1, AL356135.1, AP001888.1, CH17-184J24.2, CH17-184J24.3, CH17-184J24.4, CH17-220P3.1, CH17-220P3.2, CH17-220P3.3, CR759815.1, CR847794.1,
CT476828.15, CT476828.7, CT476828.8, GU182339.6, GU182343.5, GU182351.11, GU182354.3, GU182354.5, GU182358.3, IGHD1-1, IGHD1-14, IGHD1-20, IGHD1-26, IGHD1-7, IGHD1OR15-1A, IGHD1OR15-1B, IGHD2-21, IGHD4-11, IGHD4-17, IGHD4-23, IGHD4-4, IGHD4OR15-4A, IGHD4OR15-4B, IGHD5-12, IGHD5-18
